parietal foramina with cleidocranial dysplasia
Homo sapiens, GenCC gene-disease validity submissions

Identifier: MONDO:0008198

Genes (1):
- MSX2 (msh homeobox 2): limited (autosomal dominant, Labcorp Genetics (formerly Invitae)) PMID:14571277; supportive (autosomal dominant, Orphanet); definitive (autosomal dominant, G2P) PMID:14571277
